# Endosome

Organism: Homo sapiens
Source: Harmonizome dataset COMPARTMENTS Text-mining Protein Localization Evidence Scores 2025
Set type: cellular component
Association: protein-cellular component associations from automated text-mining of biomedical literature
Measurement: association by text-mining

A membrane-bounded organelle to which materials ingested by endocytosis are delivered. (Gene Ontology, GO_0005768)

Genes (1000):
RAB5A, EEA1, LAMP1, RAB11A, TLR7, TLR3, TLR9, CD63, TSG101, TFRC, TLR8, CD81, CD9, RIGI, CD4, VPS4A, TLR4, CD8A, ACE2, MYD88, NPC1, EGFR, IFNB1, CTSS, TNF,
IL6, IFNG, FURIN, DNAH8, IFNA1, RAB4A, TMPRSS2, IL1B, TLR2, AKT1, IRF3, IFIH1, CTSL, MTOR, CTSB, LAMP2, ARF6, EGF, APP, VPS35, IRF7, PIK3CA, PIK3CG, CTSD, PIK3C3,
PIK3CB, RAB27A, HGS, GAPDH, IL10, TLR1, ATG5, BECN1, TGFB1, RAB7A, VPS26A, INS, SRC, RAB35, RAB8A, NPC2, ERVW-1, SNX1, TLR5, TGOLN2, MAVS, ULK1, TBK1, TP53, FCGRT,
HSPA4, PDCD6IP, CD86, SLC11A2, VPS29, CAV1, ERBB2, IGF2R, AGFG1, ARF1, UNC93B1, APOE, CANX, IL2, MYC, BACE1, HSP90AA1, ATG7, SDCBP, HSPA8, CXCL8, HSP90AB1, PXDNL, CD44, CCL2,
CGAS, CLTC, SQSTM1, MCOLN1, CD274, ARRB1, TLR6, GABARAPL2, ATP12A, CHMP2A, ATP4A, NEDD4, CD80, STEAP3, GOLPH3, GABARAPL1, NFKB1, CDC42, CSF2, RNF103-CHMP3, CD209, ARRB2, VAMP7, IL4, CXCL10,
STAT3, RABIF, CLTCL1, TFEB, EPS15, RAB10, SNCA, ATG12, CASP1, CD40, IL18, ATG16L1, IL1A, CASP3, CHMP6, ATG14, TRAF6, GOLGA2, IFNAR1, CD82, DNM2, DHX58, TLR10, RAB6A, VAMP3,
CTNNB1, PTEN, STAT1, VAMP8, RAB27B, CHMP2B, SMPD3, MAPK3, ITGAX, STX6, BCL2, FN1, VPS28, ITGAM, RRAGC, FLOT1, CXCR4, TPCN2, SORL1, SNX27, ERVFRD-1, UVRAG, AIM2, ERV3-1, RHOA,
PIK3R4, VTI1B, RHEB, VPS36, VTA1, SORT1, BIN1, PLEK, PLEK2, CCL5, VPS25, ANXA5, PTPRC, STAM, ICAM1, SMPD1, SCARB1, EIF2AK2, IRAK1, RB1CC1, MAP1LC3B, APPL1, VPS39, TRAF3, ANXA2,
SCARB2, IFITM3, CCR5, SMPD2, SNX2, VPS4B, IKBKE, HIF1A, BST2, NEDD4L, NOD2, OSBP, SNX3, HLA-DMA, STX17, RABGEF1, ATG13, SNAP23, RABEP1, AGO2, RAB1A, CTLA4, SNX5, CBL, JUN,
LAMTOR1, ZNF395, CCL3, ATG3, IST1, NGF, LRRK2, CHMP1A, FCGR3B, BDNF, SLCO6A1, RRAGA, MYH14, VAMP2, PDCD6, MMP9, CHMP5, PSEN1, RAB22A, CALR, AMPH, RPTOR, NTRK1, USP8, IRAK4,
ADRB2, OCRL, CD19, NRP1, ITIH4, STX7, LOC124905743, GTPBP1, SLC2A4, GABARAP, GP2, HMGB1, LRP2, ISG15, C1D, VPS18, WAS, SNX17, EHD1, TYRP1, RAB14, CHMP1B, RAB5B, CLCN5, TARDBP,
YKT6, STAM2, MAPT, SNAP29, NOD1, RAB5C, CALM3, VPS16, RAB2A, DICER1, RUBCN, LY75-CD302, FOXP3, GSK3B, ADAM10, CD40LG, WIPI1, IL13, VAPA, RPS6KB1, ASGR1, BSG, GZMB, FASLG, RRAGB,
CXCL12, PINK1, CYCS, CALCOCO2, RAB21, CALML5, SLC38A9, OPTN, CALML3, CALML4, CALML6, SH2D3A, CASP8, MX1, PCSK9, CHMP4C, GOLGB1, CD36, DPP4, IGF1, STX4, LY96, CD1D, SYK, ABCA1,
VCP, CFTR, LAMTOR2, MYO5B, IRF5, IFNA2, VPS11, GRB2, FOLR2, VPS45, CD28, GOLGA1, INSR, IFI16, VAMP4, SDC1, VPS8, WIPI2, LGALS4, SYNJ1, CD47, MCOLN3, TICAM1, CHAMP1, ADAM17,
ATP13A2, MRC1, PPP1CA, TPCN1, EPCAM, CYBB, CD74, SPAST, CCZ1B, CLEC7A, M6PR, STAT2, ATG101, GSDMD, FOLR3, RAB32, HSPA5, PRKN, CD68, PRKACB, RRAGD, STAMBP, TSC2, CSF1, SDCBP2,
SNX6, MAP1B, CCL4, GBA1, PRKACG, SLC40A1, FCGR2A, STEAP1, STX5, EPN2, IRF1, LGALS8, ACE, CD300C, JAK1, KDR, PICALM, NBR1, ATG9A, ESR1, CD276, GGA3, STARD3, SNX4, MAP1S,
IFITM1, MMP2, IDO1, PLD2, RAB29, CLEC4M, EPN3, CSF3, RAB31, STX16, IZUMO1R, SOD1, TNFRSF1A, MCOLN2, IRF9, LTF, IL15, RIPK1, IL1R1, DNM1, CLCN7, CXCL1, PECAM1, IGF1R, AXL,
FOLH1, GGA1, FIG4, ANXA1, ARRDC1, ZUP1, TCIRG1, CD34, CD1C, CTRL, IFIT1, HSP90B1, CHMP7, CREB1, TJP1, IKBKG, STX8, ATP6V0A1, RAB25, LAMTOR4, RALA, IFITM2, RAB9A, TBC1D5, SEC22B,
CTTN, PDCD1, FYN, DNAJC13, GLB1, IFNL1, ITGB1, APOB, PSEN2, BAX, MMP14, CEP55, PTPN23, HCLS1, FLOT2, CLINT1, LGMN, RAB11FIP2, BCL2L1, IFNAR2, MUC1, CCR7, CHUK, BCR, BIRC5,
RHOB, TGFBRAP1, FTH1, RNASEL, TREM2, OAS1, NFKBIA, VAC14, CD163, PI3, CXCL9, NTRK2, EXOC6, CD69, IL7, WASL, EFNA5, SLC2A1, NLRC4, VCAM1, FCGR2B, CD83, ATG10, ARL8B, PI4KB,
VPS33A, ZFYVE27, AMBRA1, NT5E, EZR, ICAM3, IL5, RAB7B, CCR2, KLRK1, CLCN3, HAMP, VPS37A, LCK, TOM1, VAPB, MLKL, APOA1, LAMTOR3, TMEM106B, SERPINE2, IKBKB, JAK2, ATP6V0A4, MAP1LC3A,
MSN, CFL2, CLEC4C, GPX4, LYN, SEC61A1, ALS2, SNX9, FCGR1A, NCOA4, SNF8, CCND1, ATP6V0A2, VPS54, B2M, FLCN, PLEKHM1, CLN3, SNAPIN, MAPK1, ANXA7, SIGLEC1, WASHC5, HAVCR2, PPARG,
MON1A, PLK1, ABCB1, MYOM2, ZFYVE1, ARL5B, VTI1A, SLC11A1, THY1, KCTD11, BRAF, ANPEP, EXOC7, DCTN1, EHD3, CDH2, RBSN, FGF7, IFNA17, CYTH1, HMOX1, TYK2, COPB1, HRAS, SIRT1,
RAB13, EIF2AK3, ARF3, MFGE8, RAB11FIP1, HNRNPA2B1, GPC1, STK11, DDX53, SLC39A14, CD207, MADD, OCLN, MYO5A, C3, SERPINA4, TBC1D15, SNAP91, VPS53, SLC3A2, DNM1L, SOCS1, NOTCH1, ATP7A, CLEC9A,
EPHA2, SMAD2, PTGS2, MAP2K1, ASAH1, PTK2, MAPK8, GRN, RAB18, NCSTN, SLC15A4, RAB11FIP3, RAB11FIP5, STX1A, RAB38, SIRPA, PRSS57, PDGFRB, IDE, GFAP, HMGCR, CLU, SYT1, LGALS9, GRIA1,
CD1B, FTL, RIPK3, HLA-A, NLRP1, ERBB3, AGTR1, CDH5, SYP, ANTXR2, ATG4B, VPS26B, PLIN3, CASP9, STX3, AQP2, PFN1, IFNA4, LMAN1, TNFSF10, CD59, ENG, DAB2, AXIN1, TOMM20,
SNAP25, VDAC1, ITGAE, SYT7, CYBRD1, GGA2, DROSHA, HDAC6, CD46, SLC9A9, CD2AP, NCAM1, GIPC1, FGF10, IFI30, FOS, RSAD2, CUBN, CCDC93, VPS52, ABCG1, FUS, TOLLIP, FGF4, RDX,
THBS1, CXCR3, FGF8, MDM2, DNAJC6, AAK1, IREB2, TFR2, PTPN1, TRIM25, SHC1, UBAP1, TIMD4, ABL1, CERT1, F3, SCGB1D1, VPS13C, PPT1, AIF1, MLST8, SELL, CHMP4B, CSF1R, ULK2,
FGF9, RAB1B, PRKCA, FGF18, PARP1, TGFA, EXOC2, SHH, LAMTOR5, FGF5, CX3CR1, IL3, PTPN11, FOXO1, IL33, CD38, FGF20, RAB34, LAG3, AGER, EIF4EBP1, FGF3, SLC9A3, PROM1, FGF17,
FGF16, NRAS, SOCS3, ANTXR1, VPS51, MICALL1, GOLGA4, IDO2, VPS33B, IL22, LOX, CXCL11, PKM, GNAQ, BTK, FGF22, HSPB3, ANXA6, FGF6, KIF16B, IRS1, TRIM21, BDP1, SREBF2, VWF,
SOX2, CLDN1, ATP6V1A, EEF2, SMAD4, STING1, TYR, CIITA, TRAT1, WASHC1, NUMBL, PARK7, SNAI1, CD151, MFN2, ARF4, CD24, NUMB, ZFYVE9, NGFR, CD33, SPHK1, CDK5, DDX41, STUB1,
PXDN, MPPE1, ITPR1, ELANE, RAB3IP, RAB3A, ATM, MTM1, CIDEB, CCDC22, CD55, VPS37B, PFN4, FOXO3, TNFSF13B, PFN3, THBD, TFE3, SH3GL2, KIT, ITGB2, GCG, ANKFY1, EXOC3, EPN1,
NFE2L2, STX12, CCL20, RAB8B, TAX1BP1, LGALS9C, CTSC, ITSN1, SMAD3, GOLIM4, RAC2, L1CAM, SH3KBP1, PACS1, MTMR2, IFNL2, RICTOR, OSBPL5, FGF13, GPT, SEC13, EHD4, OAS2, WASHC4, H3C13,
GRK2, H3-7, POTEF, H3-5, H3-4, UGCG, TMC6, PSENEN, NSF, IL3RA, FADD, VCL, AP2B1, EPG5, PRKD1, CD37, IFNA6, SH3GL1, AVPR2, TRIM5, LCN2, MCL1, CTSK, LEP, IFNA5,
VPS13A, APH1A, SLC46A1, STIM1, CLDN7, CDKN2A, IFNA13, CTSE, PLCG1, BCL2L11, ACSL4, HBEGF, RAB17, DNAJB1, ZAP70, RAP2B, BNIP3, IFNA14, WNT3A, PGK1, CXCL2, ZFYVE16, IFNA7, KIF5B, PLG,
CXCR2, RPS6KB2, MAPK14, IFNA8, LRP6, HDAC9, ABCG2, SELE, IRGM, SLC9A1, EIF4E, MPO, TMPRSS11D, ITCH, ITPR3, FLNA, TLN1, LYST, A2M, XBP1, IFNA10, IFNA21, SPI1, IFNA16, HSPB1,
NDFIP1, SYNJ2, WASHC3, RELA, SPG11, FGFR1, ZFYVE26, IRF8, PI4K2A, PPIA, CD53, SNX18, CLCN4, SNX10, EXOC4, RAB24, SLC9A7, STAT5B, PYCARD, CD22, OAS3, TBL1X, RAB23, GSDMA, STAT5A,
KLF4, FLT1, AP2M1, LRP8, AIFM2, PROM2, APOBEC3G, H2BC21, PMCH, CISH, AP1M2, CDK1, GCC2, VLDLR, FLT3LG, PIGR, BTRC, ZEB1, VPS35L, OGA, PDCD1LG2, UBQLN2, ERBB4, KIF13A, SYN1,
IFIT2, EXOC8, SERPINA1, UBE3A, IRAK2, ERN1, CNPY3, SLC39A8, LAPTM4B, TNFRSF10B, MC3R, STAT6, ST8SIA2, TAB2, ERLN, TNFRSF10A, WNT5A, TMEM175, IFNL3, TYROBP, TYRO3, TGFBR2, IQGAP1, USP6, RIPK2,
BRCA1, TGFBR1, ITGB3, EXOC5, MAP1LC3C, CEACAM5, IGF2, SAMHD1, TNFSF11, SNX8, EHD2, CLEC4A, PICK1, TNRC6A, UNC13D, HLA-B, ATP6V1B2, PLEKHA3, SPHK2, KNG1, HPRT1, F11R, TCHP, NHERF1, TSPAN8

Link: http://amigo.geneontology.org/amigo/term/GO:0005768
